FOXR1 (forkhead box R1)
Homo sapiens, ChEA3 tissue library, innate immunity

Content: genes co-expressed with the factor in samples of this tissue

Co-expressed genes (300):
KRT84, SUMO2P15, MBD3L1, MTND6P33, UTS2B, C16orf90, AC208162.1, AC225828.1, AC254847.1, KRTAP10-10, DEFA6, RPL5P13, AC016727.3, CIMIP7, CALHM4, PES1P2, RPS29P12, CYP4F34P, IGLVI-63, SUMO2P18, BTNL8, INS, RP5-1173I20.1, RP1-269O5.3, ZNF302,
GRIP2, LYPD2, RP1-102G20.2, C21orf140, RP13-650G11.1, AL928654.7, RP11-691N7.6, PRRG3, RPL36A-HNRNPH2, RP11-46I8.4, CTAG1A, PRR13P5, BNIP3P29, NXF5, RP11-211A18.2, RP11-644F5.17, RP11-631M6.2, LRRC69, PRR34, RPL12P46, RAB42, SDR42E2, CDY7P, RPL21P75, CTC-360J11.4,
FAM106DP, C2orf68, TRPC6P1, KCNJ3, SYNC, RPS6KA6, ATP5F1E, CDH12P1, CDH12P3, RP11-974F13, PPP1R2C, UQCC5, RPS12P18, AF146191.1, RP1-212G6.4, RP4-682E18.1, BMPR1AP2, SETP15, NCALD, ACYP2, AC110602.1, COX20, RPS29, C12orf57, FGF23,
RP11-861E21.3, FAM110D, GMFB, FSCN3, FRG1HP, RPL12P40, RPL34, RPL21P32, RP11-108M9.5, RP11-677M14.5, AGBL5, MTATP6P15, DDX4, RPS28, CABP7, RP11-170N16.1, GTF2H5, BOLA2, NDUFB1, MTIF3, RP11-195F19.5, RP11-211G3.2, KB-226F1.5, CDH12P4, UQCC2,
PIN4, CTAG1B, PSMA6P2, PAQR3, RPS15A, RBMX2P3, ATP5ME, SNRNP27, CYCSP35, COMMD6, PRR29, AMHR2, TCEAL8, FAM170B, RP11-23J9.3, GTF2IP5, IGHV3-13, TTC28, AC087350.1, KLF2, TBCA, KIF28P, RP13-977J11.5, RPS23P3, FAM133B,
ARG2, HAMP, SMIM1, COX16, MRPL1, CLTRN, RPS3AP2, DDTL, NDUFAF2, PFN1P6, TMEM258, PET100, TZMP1, TMEM97P1, B3GAT2, APOOP1, C1orf56, RP11-83A24.1, RPS21, HYPK, SLC10A6, COX17, SYF2, TMA7, PRMT2,
SYCE1L, ZBED11, RP11-51L5.5, NDUFB4P4, NLRP14, CTC-260F20.3, RP11-475I24.1, PFDN4, RP11-5A19.5, ATP5MJ, RP11-496H1.1, TMEM50B, CYP4F36P, TPPP, TIMM8B, UQCR11, TOMM7, CAMLG, RPL41, CYB5D2, RP1-206D15.5, RPS3AP15, RPL12P16, SDAD1P1, GPR37L1,
RP11-22C11.1, RPLP1, RP13-608F4.5, TLE4, ATP6V1C2, VMA21, CNNM2, CAPN12, C18orf32, HSBP1, RFPL1, RBX1, CORO6, LCMT2, NSA2, ZNF232, LSM5, RANP9, SLIRP, ZKSCAN8P1, MRPS21, AC011380.8, UQCRQ, NEDD4L, CARHSP1,
VN1R83P, CMTM2, RP11-317G22.2, COPS9, AC090958.5, TFCP2L1, PNMA8B, BAIAP3, EIF5A2P1, PTPRM, DCT, SPATA1, BRSK1, EFNB1, AC079809.2, VAMP5, RP11-820K3.3, TREML5P, MEF2AP1, RHBDL1, AC027612.3, RGS7BP, NDUFA3, YPEL1, RPS26,
RPL22, HRH3, RP11-167P23.2, MST1P2, POLR2F, CALML6, APOLD1, RP11-152F13.13, ZNF404, RP11-87C12.2, RNF187, FRA10AC1, CISD2, ANKRD24, SHMT1, RARRES2P4, RTF1, H1-0, RPL38, RPL7AP3, RP11-307I2.1, SYTL2, MTLN, NUDT19P5, TMT1A,
TRBV20OR9-2, KMT5C, IRF2BPL, SIAH1P1, AP3S2, NYNRIN, AMZ2P1, CDSN, RPL36, RP13-254B10.1, RPL17-C18orf32, RPS19, RP5-1050K3.3, RP11-84O12.3, CIRBP, RP11-5A11.1, SCRT2, SEMA6C, DEFB1, PTPRN2, XPA, GPR45, PCDHB17P, UQCC3, USP17L3,
ELOCP31, TMEM107, CAMTA1, TBC1D16, DUSP26, LRRC27, SORCS2, WI2-2118C23.2, C22orf46P, SMIM10L2B, RP11-91P24.1, CETN3, DIPK1B, SLITRK5, TCEAL9, RPS20P33, CICP4, NAA38, EIF4EBP2, SEMA4G, BACE2, RP11-329J18.4, RPS14, SHC2, CTIF
